Organism: Drosophila melanogaster
Source: FlyEnrichr library GO Molecular Function 2018
Set type: genes annotated to a Gene Ontology molecular function

Genes (9):
- Grip84 (Gamma-tubulin ring protein 84)
- Grip91 (Gamma-tubulin ring protein 91)
- Patronin (patronin)
- t-Grip91 (testis-specific gamma-tubulin ring protein 91)
- Grip163 (Grip163)
- gammaTub23C (gamma-Tubulin at 23C)
- Grip75 (Grip75)
- Grip128 (Grip128)
- t-Grip84 (testis-specific gamma-tubulin ring protein 84)

Gene set: microtubule minus-end binding (GO:0051011)
